Organism: Homo sapiens
Source: Enrichr library Rummagene kinases
Set type: gene sets mined from supplementary tables of open-access papers
Resource: https://rummagene.com/

Genes (16):
CX3CL1, MICA, PRDX1, XPO6, CD274, TRADD, GATA2, PTGDR2, HNMT, RETNLB, MICB, WIPF1, LST1, MINPP1, SEC14L1, DLEU7

Set: PMC9315048-Table 1.xlsx-Table S1-ZAP70 ZAP70
Study: PMC9315048
